folic acid receptor activity
Homo sapiens, Gene Ontology annotations

Combining selectively with extracellular folic acid and delivering it into the cell via endocytosis.

Identifier: GO:0061714
Synonyms: folate receptor activity
Parent terms: is a cargo receptor activity
Aspect: molecular function
Evidence codes: EXP inferred from experiment; IBA biological aspect of ancestor; IC inferred by curator; IDA direct assay; IEA electronic annotation; IMP mutant phenotype

Genes annotated directly (3):
- FOLR3 (folate receptor gamma): enables, IBA
- FOLR2 (folate receptor beta): enables, EXP PMID:4066659; IC PMID:4066659; IDA PMID:4066659; IBA
- FOLR1 (folate receptor alpha): enables, IC (occurs in trophoblast cell; occurs in placenta); IMP PMID:8033114; IBA; IEA
